# pheochromocytoma cell line

Organism: Homo sapiens
Source: TISSUES (Jensen lab), knowledge channel; confidence from 1 to 5
Aspect: BrendaTissueOBO

Genes annotated directly: confidence 4, UniProtKB-RC (38):
ACTR6, ADM, AK3, B2R4A9_HUMAN, B4DF76_HUMAN, BACE2, BCL2L13, CALCA, CALCB, CHMP4A, CYP20A1, DCTPP1, DDC, EIF2A, ERGIC2, GCH1, GTF3C6, HDAC8, ITFG1, JKAMP, LMBRD1, LRMDA, MAP1LC3B, MRPL16, MRPL51,
MS4A6A, NDUFA13, PPP2CB, PSME3IP1, RAB31, RPS11, RPS7, SLC18A1, SOSTDC1, TATDN1, TIMM10B, VIP, VPS35

Identifier: BTO:0000201
